Gene set: GOCC_PRESYNAPSE
Species: Homo sapiens
Database: MSigDB 2026.2.Hs, GO cellular component
Description: presynapse
Exact source: GO:0098793

Members (664):
TSNARE1, S1PR3, KCNAB2, CLTB, HIP1, RPL22, SNAP25, CDH2, PTPRN, SEPTIN4, GPR158, ATP2B1, TRIO, AP3D1, SLC8A2, S1PR4, AP1S1, TAFA4, SYNGR1, DSTN, PSMC2, DRD1, ATP6V0C, OPRD1, HTT,
CPLX1, SYNPR, DBNL, EEA1, NTNG1, KIF1B, WFS1, ADCY1, DENND1A, SPHK1, KCNH1, STX3, SLC2A1, SLC1A1, UBE2M, RAB3D, FBXO45, SMCR8, MTMR2, SYP, ATP2B2, TENM2, GRIN3A, ADORA2A, FXR1,
MICAL1, TMEM230, GRIK1, OTOF, VTI1A, TSPOAP1, SLC6A17, PTPRN2, DNMBP, RABAC1, TPBG, VTI1B, DISC1, TRAPPC4, CDK16, VAPB, CLTA, DNAJC5, HRH3, CNTN5, IGSF8, PENK, CNTN1, PDZD11, CNTNAP4,
FBXL20, VAMP1, CACFD1, PPP1CA, SLC22A1, VAC14, SYT13, BLTP1, SLC6A11, PSMD12, PPP3CC, DLG2, ATP6V1G2, CDK5, CALM3, NOS1, LRFN3, STXBP2, CALM2, ATP6V0A4, BSN, PTK2B, TMED9, MYO6, PNKD,
AP1B1, SYN1, STON1, CTNNB1, SRCIN1, CAD, PPFIBP2, KCNA6, ARF6, FAAH, ARHGAP44, FCHO2, KCNK9, PSMD13, ERBB4, NLGN1, PSMB3, EGFLAM, NUFIP1, P2RX1, C1QA, CBARP, COPS4, LRRC4B, ATP6V1H,
GRIA1, IGSF3, ATP6V1A, SYNGR3, SYT12, GPM6A, PRUNE2, SH3GL2, SNAP47, USH2A, CASK, DYSF, NAPA, PSMB4, COPS5, KIF21A, KCNC2, RGS7BP, PRSS12, STX10, LAMP1, PSMA4, GLRA3, PSMA5, GABRB1,
CALB1, GRIN2A, GRM3, PHAF1, STX19, ATP2B4, ATP2B3, SYT10, PSMD6, SYT9, TH, BORCS5, CACNA2D1, SLC4A8, DNAJC6, PCDH17, PDE2A, DMXL2, MT3, PSMB5, CAPN2, KCTD16, IQSEC1, ERBB2, PPFIA1,
GRIK4, SLC6A9, CDH10, CNR1, NTF3, SYT5, RNF112, MX1, DDN, PCDH8, BDNF, CADM1, STX12, SLC6A13, KCNC4, SENP7, PACSIN1, CALB2, CHRNA1, NAPB, ATP6AP1, ATP6V0A1, NAPEPLD, RIMS2, C1QBP,
PSMA7, ZNRF2, SCAMP1, SNCA, CNTN6, PRRT2, CTNNA2, SNCB, SEMA7A, DRD2, ARFGEF2, KCTD8, WNT7A, ADRA2A, USP14, PSMA1, CRMP1, ZNRF1, SH3GL1, FER1L5, TRIM9, CPLX2, CDK5R2, ATP6V1C1, DNM1,
CNTNAP2, BCL2L1, NPFF, SYT8, ROGDI, SLC1A6, SYNJ1, CACNA1A, OSBPL2, GIT1, ITSN1, NRXN3, PARK7, RIMBP2, SYNGR4, CALM1, GRIN1, KCNA2, UCN, SV2A, CADPS, GRIPAP1, GIPC1, SLC40A1, RAB5C,
LPAR1, RAB5A, RAB8B, FXR2, SLC6A3, NPTX2, PSMD4, CANX, NLGN3, NDEL1, SLC8A3, RAB11A, EHD1, SV2B, CHRM2, ATP6V1G3, STXBP5, NPTN, SNAPIN, NOG, SEPTIN5, DAO, BRSK1, PPFIA4, SPTBN2,
SEM1, CHRNA7, SHROOM4, ZDHHC17, GRIK2, ROR1, AP2M1, TBC1D24, YWHAG, SYPL2, VPS45, IGSF21, S1PR1, PIAS1, AP3S2, MPP4, FLOT1, PSMB1, VPS18, NEFL, RMDN3, DOC2B, HTR1B, PIAS3, OPHN1,
SEMA4C, PPT1, SVOP, BIN1, PFN2, HTR2A, SENP1, DGKQ, AP2B1, SLC17A8, ITGA2, PI4K2A, ADORA3, ERC2, CLTC, MFF, RAB27B, STX1A, STON2, PSMD14, ADORA1, NRXN1, GABRA2, RIMS1, PCLO,
GRK2, ATP6V0E2, PSMD7, LIN7C, ELK1, LPAR2, PSMD1, NPY, GHRH, SYNDIG1, PLD2, APBA1, SLC4A10, SRPK2, UNC13A, APBA2, SLC18A1, FLRT2, CAP1, PHF24, ADRM1, SNCG, STX11, UBE2I, CACNA2D3,
PSMB6, AMPH, SYT7, CLCN3, VAMP2, SLC22A3, ADGRL1, GUCY1B1, ATM, ATP6V1E1, ANP32E, DLG4, VPS16, SEPTIN6, CHRNA2, ATP6V1B2, CPLX3, AP2A2, SYT2, CLN3, ATG7, LIN7A, SYNJ2, NTSR1, SLC18B1,
PSEN2, SYT1, PRAF2, THY1, RGS9, RAD51, DVL1, GNAO1, CADM3, RAB3A, UCN3, SLC35D3, PSMC6, BAIAP2, OPRK1, ATP6AP2, GSK3B, FAM107A, HCN1, TOR1A, CHRNA6, CRHBP, STXBP1, SLC29A4, FMR1,
C1QL1, HAP1, PSMD8, CADPS2, RAB3GAP2, GDI1, RAB3C, CABP4, TANC1, PPFIA2, CTTNBP2, SLC6A2, PSMA2, NTRK2, GRAP, RAB26, SCRIB, PICK1, GOT1, ADORA2B, ERC1, C9orf72, SCN10A, GRIK3, ABCC8,
SLC35F1, EFR3A, PPFIBP1, UNC13C, VPS52, PDLIM5, AP3M2, AP3B2, RIMS4, SLC9B2, ACTB, SLC17A6, CASR, TRPC5, SYN2, ITGA3, SNX4, CTBP1, DGKI, SV2C, GIT2, SEPTIN1, GRM4, PRRT1, OPRM1,
GPR151, SENP5, SNAP29, RAB5B, NLGN2, NPY5R, P2RY1, NGFR, SUMO3, RGS7, RIMS3, SLC30A3, CHRM1, SLC6A12, CHRNB4, SNCAIP, GNRH1, YWHAH, BEST1, PSMA6, RAB33B, ATP6V1B1, HCRT, UNC13B, SYN3,
ARL6IP5, NGF, GRIN2D, CRHR2, LRFN2, BLOC1S6, PRKN, RAB11B, PICALM, DTNBP1, PSMC3, EPS15L1, TNIK, OXT, GAK, ANO1, ADAM23, CYP46A1, MCTP1, SEPTIN8, FUS, PSMC1, MYOF, MME, RAB3B,
SEPTIN3, GABRR1, CHRNA3, AAK1, CHRNA5, SCN9A, RAC1, CNGB1, LAMP5, SLC2A8, C1QB, SNX9, EFNB2, KCNA1, PSMB2, LGI3, ARPC2, SCRN1, METTL5, IL31RA, PSENEN, WNT3A, SNAP23, PNOC, CDH8,
MX2, KIRREL3, PSEN1, SYAP1, SLC18A3, SYT4, KCNC1, GAD2, ACTG1, NTNG2, LIN7B, APP, DIAPH1, PRNP, PPP1CC, PPFIA3, NECTIN1, SLC22A2, DNM3, NMU, DAAM1, STX7, ATP6V0D1, SLC35G2, SNPH,
SLC18A2, DOC2A, STX16, ATP6V1G1, BTBD8, RPH3A, DNM2, GRIN3B, CHRFAM7A, PSMD3, LRRK2, PSMC4, FLRT3, DMD, GRM7, NCSTN, KCNJ3, NTS, AP1G1, STX2, GAD1, PRKCG, CACNA1D, VPS35, CHRNB3,
SLC5A7, SLC6A4, AP2S1, GRK3, CPLX4, SNAP91, SCAMP5, TACR3, SLC17A5, AP3S1, BACE1, PSMA3, SYPL1, PSMD2, TPRG1L, EFNB1, AP2A1, GAP43, ZNF804A, TMEM163, RNF216, UBE3A, SLC29A1, CNRIP1, NTF4,
S1PR2, SLC17A7, ANKS1B, PSMC5, GRM2, PRKCB, SLC8A1, RABGEF1, KCTD12, NRXN2, CHRNA4, STX6, S1PR5, PIK3C3, SLC1A2, PTPRS, SCGN, SRSF10, SYNGR2, ADAM11, KCNJ9, GRIK5, KCNC3, STXBP3, BAIAP3,
STX1B, TNN, GPER1, GNB5, ADCY8, SYT11, VAMP4, KCNK2, ATP6V1F, FZD3, ICA1, MCTP2, SLC6A1, NRN1, KCNJ8, NTM, PIP5K1C, EPHB2, PSMD11, EFNB3, CACNB4, SLC2A4, C1QC, CHRD, NECAP1,
SH3GL3, SYT6, NECAB2, SLC32A1, RPH3AL, ATP6V1D, GABRA5, DNM1L, PSMB7, PNISR, ATCAY, EPHA4, CHRNB2, GABBR1
